Transcription factor: LBD18 (AT2G45420) (part 2 of 2)
Species: Arabidopsis thaliana
Database: AGRIS AtRegNet

DAP-seq targets, PMID 27203113, continued:
AT4G22320, AT4G22360, AT4G22530, AT4G22580, AT4G22592, AT4G22770, AT4G22820, AT4G23120, AT4G23330, AT4G23500, AT4G23520, AT4G23530, AT4G23740, AT4G23870, AT4G23950, AT4G24015, AT4G24050, AT4G24130, AT4G24175, AT4G24330, AT4G24420, AT4G24480, AT4G24590, AT4G24780, AT4G24790,
AT4G25020, AT4G25070, AT4G25150, AT4G25180, AT4G25290, AT4G25390, AT4G25433, AT4G25770, AT4G25870, AT4G26055, AT4G26310, AT4G26450, AT4G26480, AT4G26542, AT4G26550, AT4G26790, AT4G27020, AT4G27240, AT4G27270, AT4G27290, AT4G27350, AT4G27390, AT4G27400, AT4G27450, AT4G27595,
AT4G27610, AT4G27640, AT4G27900, AT4G28080, AT4G28100, AT4G28160, AT4G28430, AT4G28652, AT4G28790, AT4G28811, AT4G28815, AT4G28990, AT4G29030, AT4G29240, AT4G29250, AT4G29260, AT4G29310, AT4G29400, AT4G29440, AT4G29450, AT4G29690, AT4G29710, AT4G29750, AT4G29780, AT4G29960,
AT4G30350, AT4G30410, AT4G30460, AT4G30760, AT4G30840, AT4G30940, AT4G30990, AT4G31010, AT4G31020, AT4G31030, AT4G31200, AT4G31230, AT4G31250, AT4G31310, AT4G31420, AT4G31520, AT4G31660, AT4G31860, AT4G31890, AT4G32020, AT4G32030, AT4G32060, AT4G32175, AT4G32420, AT4G32430,
AT4G32460, AT4G32480, AT4G32510, AT4G32590, AT4G32910, AT4G32920, AT4G33060, AT4G33160, AT4G33180, AT4G33390, AT4G33400, AT4G33440, AT4G33540, AT4G33625, AT4G33930, AT4G33945, AT4G34140, AT4G34170, AT4G34215, AT4G34220, AT4G34975, AT4G35130, AT4G35150, AT4G35160, AT4G35270,
AT4G35610, AT4G36000, AT4G36010, AT4G36032, AT4G36052, AT4G36080, AT4G36180, AT4G36230, AT4G36440, AT4G36520, AT4G36610, AT4G36660, AT4G36750, AT4G36790, AT4G36860, AT4G36988, AT4G37170, AT4G37190, AT4G37250, AT4G37290, AT4G37660, AT4G37700, AT4G37820, AT4G37920, AT4G38010,
AT4G38020, AT4G38050, AT4G38070, AT4G38080, AT4G38100, AT4G38150, AT4G38200, AT4G38540, AT4G38552, AT4G38670, AT4G38690, AT4G39040, AT4G39140, AT4G39170, AT4G39190, AT4G39320, AT4G39550, AT4G39570, AT4G39590, AT4G39610, AT4G39690, AT4G39756, AT4G39790, AT4G39952, AT4G39955,
AT4G40000, AT4G40050, AT59, AT5G01175, AT5G01215, AT5G01380, AT5G01445, AT5G01480, AT5G01710, AT5G01712, AT5G01890, AT5G02220, AT5G02430, AT5G02530, AT5G02540, AT5G02550, AT5G02570, AT5G02710, AT5G02740, AT5G02850, AT5G02870, AT5G02890, AT5G03140, AT5G03250, AT5G03285,
AT5G03330, AT5G03360, AT5G03370, AT5G03490, AT5G03495, AT5G03610, AT5G03640, AT5G03795, AT5G03810, AT5G03880, AT5G04000, AT5G04020, AT5G04050, AT5G04170, AT5G04235, AT5G04347, AT5G04390, AT5G04480, AT5G04520, AT5G04680, AT5G04760, AT5G04810, AT5G04860, AT5G05020, AT5G05090,
AT5G05200, AT5G05220, AT5G05250, AT5G05330, AT5G05480, AT5G05910, AT5G05960, AT5G05990, AT5G06060, AT5G06110, AT5G06125, AT5G06370, AT5G06380, AT5G06410, AT5G06520, AT5G06570, AT5G06890, AT5G06940, AT5G06990, AT5G07080, AT5G07215, AT5G07430, AT5G07490, AT5G07570, AT5G07571,
AT5G07580, AT5G07670, AT5G07800, AT5G07950, AT5G07960, AT5G07970, AT5G08060, AT5G08139, AT5G08300, AT5G08310, AT5G08340, AT5G08390, AT5G08480, AT5G08650, AT5G08670, AT5G08680, AT5G09210, AT5G09280, AT5G09310, AT5G09345, AT5G09390, AT5G09430, AT5G09443, AT5G09445, AT5G09480,
AT5G09570, AT5G09580, AT5G09620, AT5G09700, AT5G09710, AT5G09720, AT5G09760, AT5G09800, AT5G10040, AT5G10070, AT5G10160, AT5G10340, AT5G10504, AT5G10730, AT5G10770, AT5G10830, AT5G10900, AT5G10980, AT5G11140, AT5G11416, AT5G11420, AT5G11430, AT5G11480, AT5G11550, AT5G11600,
AT5G11610, AT5G11650, AT5G11720, AT5G11730, AT5G11840, AT5G11850, AT5G11880, AT5G11940, AT5G11980, AT5G12000, AT5G12010, AT5G12040, AT5G12260, AT5G12270, AT5G12450, AT5G12940, AT5G12960, AT5G13100, AT5G13140, AT5G13260, AT5G13380, AT5G13430, AT5G13520, AT5G13770, AT5G13810,
AT5G14020, AT5G14090, AT5G14130, AT5G14140, AT5G14240, AT5G14260, AT5G14280, AT5G14430, AT5G14480, AT5G14560, AT5G14720, AT5G14830, AT5G14890, AT5G14920, AT5G14940, AT5G15040, AT5G15060, AT5G15390, AT5G15400, AT5G15581, AT5G15700, AT5G15740, AT5G16120, AT5G16200, AT5G16220,
AT5G16240, AT5G16250, AT5G16280, AT5G16285, AT5G16340, AT5G16420, AT5G16460, AT5G16590, AT5G16680, AT5G16730, AT5G16860, AT5G17040, AT5G17280, AT5G17530, AT5G17540, AT5G17590, AT5G17600, AT5G17610, AT5G17630, AT5G17670, AT5G18040, AT5G18130, AT5G18150, AT5G18210, AT5G18320,
AT5G18340, AT5G18370, AT5G18600, AT5G18755, AT5G18800, AT5G19050, AT5G19060, AT5G19090, AT5G19095, AT5G19110, AT5G19170, AT5G19570, AT5G19760, AT5G19800, AT5G19810, AT5G20050, AT5G20110, AT5G20560, AT5G20660, AT5G20700, AT5G20840, AT5G21020, AT5G21070, AT5G21080, AT5G21222,
AT5G21280, AT5G21940, AT5G21950, AT5G22050, AT5G22070, AT5G22140, AT5G22170, AT5G22190, AT5G22310, AT5G22450, AT5G22480, AT5G22610, AT5G22620, AT5G23110, AT5G23130, AT5G23170, AT5G23200, AT5G23250, AT5G23490, AT5G23575, AT5G23680, AT5G23700, AT5G23820, AT5G23850, AT5G23890,
AT5G23950, AT5G24040, AT5G24100, AT5G24200, AT5G24318, AT5G24430, AT5G24460, AT5G24500, AT5G24580, AT5G24870, AT5G24940, AT5G25070, AT5G25080, AT5G25230, AT5G25360, AT5G25530, AT5G25550, AT5G25580, AT5G25590, AT5G25790, AT5G25800, AT5G25930, AT5G26180, AT5G26250, AT5G26320,
AT5G26600, AT5G26805, AT5G26912, AT5G27037, AT5G27690, AT5G27760, AT5G27890, AT5G27905, AT5G27920, AT5G27970, AT5G28010, AT5G28160, AT5G28237, AT5G28300, AT5G28500, AT5G28605, AT5G28760, AT5G28780, AT5G29015, AT5G29629, AT5G31122, AT5G31919, AT5G32600, AT5G33075, AT5G33280,
AT5G33285, AT5G33806, AT5G35100, AT5G35111, AT5G35180, AT5G35205, AT5G35740, AT5G36100, AT5G36930, AT5G37145, AT5G37240, AT5G37360, AT5G37381, AT5G37650, AT5G37710, AT5G37790, AT5G37860, AT5G37930, AT5G38050, AT5G38260, AT5G38300, AT5G38386, AT5G38400, AT5G38550, AT5G38680,
AT5G38710, AT5G38870, AT5G39020, AT5G39090, AT5G39230, AT5G39250, AT5G39410, AT5G39535, AT5G39861, AT5G40405, AT5G40470, AT5G40545, AT5G40595, AT5G40830, AT5G40910, AT5G40970, AT5G41020, AT5G41130, AT5G41320, AT5G41390, AT5G41450, AT5G41550, AT5G41612, AT5G41685, AT5G41860,
AT5G41950, AT5G42210, AT5G42220, AT5G42440, AT5G42610, AT5G42655, AT5G42680, AT5G42830, AT5G42950, AT5G43040, AT5G43150, AT5G43175, AT5G43410, AT5G43640, AT5G43660, AT5G43740, AT5G43745, AT5G43770, AT5G44410, AT5G44540, AT5G44565, AT5G44569, AT5G44585, AT5G44690, AT5G45275,
AT5G45428, AT5G45560, AT5G45740, AT5G45920, AT5G45990, AT5G46220, AT5G46660, AT5G46730, AT5G46910, AT5G46990, AT5G47090, AT5G47180, AT5G47390, AT5G47445, AT5G47530, AT5G47540, AT5G47550, AT5G47570, AT5G47900, AT5G48320, AT5G48340, AT5G48360, AT5G48412, AT5G48560, AT5G48570,
AT5G49040, AT5G49170, AT5G49280, AT5G49430, AT5G49500, AT5G49525, AT5G49530, AT5G49640, AT5G49665, AT5G49700, AT5G49840, AT5G49920, AT5G50020, AT5G50040, AT5G50050, AT5G50340, AT5G50350, AT5G50450, AT5G50500, AT5G50740, AT5G50760, AT5G50780, AT5G50860, AT5G50900, AT5G51105,
AT5G51110, AT5G51260, AT5G51490, AT5G51500, AT5G51540, AT5G51580, AT5G51610, AT5G51770, AT5G51800, AT5G51920, AT5G51950, AT5G51980, AT5G52390, AT5G52410, AT5G52420, AT5G52480, AT5G52500, AT5G52540, AT5G52730, AT5G52750, AT5G52770, AT5G52810, AT5G52850, AT5G52960, AT5G52980,
AT5G53010, AT5G53030, AT5G53050, AT5G53380, AT5G53480, AT5G53570, AT5G53710, AT5G53750, AT5G54010, AT5G54090, AT5G54165, AT5G54300, AT5G54480, AT5G54585, AT5G54630, AT5G54950, AT5G55060, AT5G55180, AT5G55400, AT5G55570, AT5G55610, AT5G55720, AT5G55790, AT5G56040, AT5G56120,
AT5G56240, AT5G56310, AT5G56390, AT5G56452, AT5G56460, AT5G56520, AT5G56940, AT5G56975, AT5G56980, AT5G57060, AT5G57070, AT5G57123, AT5G57130, AT5G57150, AT5G57210, AT5G57400, AT5G57460, AT5G57950, AT5G58150, AT5G58200, AT5G58370, AT5G58450, AT5G58610, AT5G58660, AT5G58680,
AT5G58750, AT5G58820, AT5G58900, AT5G59000, AT5G59070, AT5G59100, AT5G59190, AT5G59700, AT5G59732, AT5G59740, AT5G59960, AT5G60010, AT5G60050, AT5G60080, AT5G60460, AT5G60530, AT5G60580, AT5G60680, AT5G60700, AT5G60750, AT5G60760, AT5G60820, AT5G60840, AT5G61300, AT5G61350,
AT5G61412, AT5G61470, AT5G61550, AT5G61560, AT5G61590, AT5G61610, AT5G61620, AT5G61710, AT5G61750, AT5G61865, AT5G61990, AT5G62030, AT5G62150, AT5G62210, AT5G62240, AT5G62290, AT5G62370, AT5G62560, AT5G62570, AT5G62580, AT5G62650, AT5G62730, AT5G62760, AT5G62820, AT5G62840,
AT5G63010, AT5G63100, AT5G63120, AT5G63195, AT5G63270, AT5G63350, AT5G63480, AT5G63620, AT5G63630, AT5G63640, AT5G63680, AT5G63700, AT5G63820, AT5G63830, AT5G63940, AT5G64090, AT5G64100, AT5G64120, AT5G64160, AT5G64190, AT5G64230, AT5G64270, AT5G64420, AT5G64430, AT5G64501,
AT5G64572, AT5G64640, AT5G64710, AT5G64730, AT5G64820, AT5G64910, AT5G65000, AT5G65030, AT5G65130, AT5G65205, AT5G65320, AT5G65400, AT5G65470, AT5G65480, AT5G65500, AT5G65530, AT5G65560, AT5G65570, AT5G65620, AT5G65650, AT5G65660, AT5G65840, AT5G65850, AT5G65860, AT5G65900,
AT5G65910, AT5G65950, AT5G66052, AT5G66330, AT5G66420, AT5G66480, AT5G66500, AT5G66520, AT5G66550, AT5G66558, AT5G66650, AT5G66770, AT5G66790, AT5G66980, AT5G67000, AT5G67020, AT5G67220, AT5G67290, AT5G67350, AT5G67430, AT5G67510, AT5G67540, AT5G67620, AT5MAT, ATA20,
AtATG18a, ATB' GAMMA, ATB2, ATBCAT-5, AtCDC48B, ATCHX8, ATCS, ATCTH, ATG2, ATG8G, ATGA2OX3, ATGSTF13, ATHM2, ATHSRP54A, ATHXK4, ATI2, ATK2, ATL2, ATL4, ATL43, ATL5, ATL63, ATL8, ATLP-1, ATM,
ATMAK3, ATMDAR2, ATMPK8, ATMRK1, ATN, ATNTH1, ATPD, ATPI4K ALPHA, ATPMEPCRB, ATPMEPCRD, AtPOT1b, ATRAD17, ATS3, ATSAC1, ATSAC1B, ATX2, ATXR2, ATXR6, ATZW10, AUD1, AUR1, AUX1, AVA-P4, AXR3, AZG2,
B70, BAC2, BAG2, BAG5, BAG6, BAM1, BAM3, BAN, BAP1, BAP2, BAT5, BBX12, BBX13, BBX28, BCE2, BEH3, BET10, BETA-OHASE 1, BG3, BG5, BGAL14, BGAL16, BGAL3, BGLU29, BGLU31,
BGLU4, bHLH115, BIA1, BIG, BIM1, BIN4, BKI1, BLH2, BLH4, BLH6, BLH8, BLOS1, BMY2, BNQ2, BOP1, BOR1, BPM1, BPS1, BRG2, BRG3, BRI1, BRL1, BRM, BRXL1, BRXL4,
BSK1, BSK10, BSK11, BSK8, BSK9, BT2, BT5, BTR1L, BTS, BXL1, BZIP61, C/VIF1, C/VIF2, CAB1, CAB3, CAC1, CALS1, CAM2, CAN, Cand1, Cand2, Cand7, CAT6, CAT7, CAX2,
CBF1, CBF4, CBL3, CBL9, CBP60G, CCC1, CCP2, CCR1, CCR3, CCR4, CCS, CDA1, CDC2, CDC5, CDF1, CDKB2;2, CDKD1;3, CDKE;1, CDPK1, CDPK19, CDPK6, CDS2, CDS5, CDSP32, CEL5,
CER9, CERK1, CESA10, CFM2, CHAL, CHB3, CHI, CHL-CPN10, CHLI1, CHLM, CHR1, CHR18, CHR4, CHR5, CHR8, CHX14, CHX16, CHX20, CHX24, CHX27, CHX6A, CHX6B, CI51, CID12, CINV1,
CIP8, CIPK12, CIPK16, CIPK22, CIPK26, CIPK3, CIPK5, CIPK9, CK1, ckl5, CKS, CLC-E, CLC2, CLE4, CLH1, CLH2, CLL2, CLPB3, CLPC1, CLT1, CLT3, CLV1, CLV2, CM2, CMPG2,
CNGC18, CNGC6, CNGC9, CNX1, COB, COBL10, COBL7, COL3, COPT1, COPT2, COPT5, COR15A, COX6B, CP1, CP29, CPK13, CPK18, CPK24, CPK33, CPK6, CPL3, CPN60A, Cpn60alpha2, CPNIFS, cPT4,
cPT8, CPZ, CRF1, CRF12, CRF3, CRF4, CRF5, CRF8, CRK19, CRK31, CRK36, CRK40, CRK42, CRR2, CRR28, CSI1, CSK, CSLA01, CSLA02, CSLA14, CSLC04, CSLC5, CSLC6, CSLD3, CSLD6,
CSLG1, CSLG2, CSTF77, CTR1, CUC1, CUL4, CVP2, cwINV4, CYCA2;3, CYCD3;1, CYCP2;1, CYCT1;3, CYN, CYP51G1, CYP702A6, CYP702A7P, CYP704A1, CYP705A1, CYP705A24, CYP705A4, CYP706A7, CYP707A3, CYP709B1, CYP710A1, CYP710A2,
CYP716A1, CYP71A27, CYP71B18, CYP71B22, CYP71B28, CYP71B6, CYP71B7, CYP721A1, CYP72A7, CYP77A4, CYP77A6, CYP77B1, CYP78A10, CYP78A7, CYP78A9, CYP79B2, CYP79B3, CYP79C1, CYP81D5, CYP81D6, CYP81F2, CYP81F3, CYP81F4, CYP81G1, CYP81H1,
CYP82G1, CYP84A4, CYP89A2, CYP89A9, CYP94B2, CYP94C1, CYP96A1, CYP96A11, CYP96A13, CYP96A2, CYP96A5, CYP96A9, CYSD2, CYTOSLEEPER, DAA1, DAYSLEEPER, DBP1, DCI1, DCL2, DCL3, DCL4, DDF1, ddf2, DDI1, DEAR3,
DEG1, DEG10, DEG15, DEL1, delta-ADR, DET2, DEX1, DFL1, DGL, DGR2, DHS, DIC2, DIC3, DIN4, DIN9, DiT2.2, DJ1A, DJ1B, DMP1, dNK, DOF2, DOF2.4, DOF4.5, DOG1, DOGT1,
DOR, DPB2, DPE1, DPMS1, DRB2, DRB3, DREB19, DRM2, DRNL, DRP5A, DRT100, DRT102, DUF2, DUT1, E13L3, E2F1, EBF1, EBP, EBS3, ECA1, ECB2, ECI1, ECP63, ECR1, ECS1,
ECT10, EDA1, EDA10, EDA18, EDA21, EDA25, EDA30, EDA40, EDA6, EDM2, EDR1, EFR, EID1, EIF4A1, EIL1, EIN4, ELC, ELF5A-1, ELF6, ELF7, EM1, EMB1080, emb1129, EMB1135, emb1187,
EMB1270, emb1441, emb1473, emb1507, emb1513, EMB1674, EMB1789, EMB1865, EMB2369, emb2410, emb2411, EMB2730, emb2737, emb2738, EMB2766, EMB2770, EMB2773, EMB2775, EMB2813, EMB2816, EMB2820, EMB3003, EMB3101, EMB3120, EMB3143,
EMB975, EMS1, ENODL16, ENODL17, ENODL2, ENODL4, ENODL7, ENT4, ENT7, EPR1, EPS1, ER-ANT1, ERCC1, ERD14, ERD5, ERF-1, ERF10, ERF104, ERF13, ERF2, ERF4, ERF5, ERF8, ERO2, ERS,
ESE2, ESL1, ESP, ESP4, ETT, EX1, EX2, EXGT-A3, EXL2, EXL3, EXL4, EXL5, EXLA2, EXO70B2, EXO70C1, EXO70H1, EXO70H6, EXO70H8, EXP3, EXPA1, EXPA12, EXPA13, EXPA14, EXPA17, EXPA4,
EXPA8, EXPB2, EYA, F8H, FAB1A, FACE2, FAF2, FANCM, FAO3, FAP1, FAP3, FAR1, FBA5, FBH4, FBL17, FBS4, FCA, FD4, FEY, FEZ, FH19, FH3, FH4, FH6, FIM1,
FLA1, FLA12, FLA15, FLA18, FLA2, FLA8, FLK, FLN1, FLS1, FLS3, FMO GS-OX4, FMO1, FOLB2, FOLK, FP3, FRA8, FRB1, FRD3, FRS4, FRS7, FRS9, FRUCT5, ftsh10, FTSH6, FTSZ1-1,
FTSZ2-2, FUS12, FUS9, FWA, G18F, G3Pp1, GA2OX2, GA2OX7, GA3OX2, GAE1, GAE2, GAE3, GAE5, GAE6, GAI, GALS3, GAMMA-TIP, GAPC1, GAPCP-2, GASA6, GATA1, GATA12, GATA2, GATA23, GATA29,
GATA4, GATA5, GATA6, GATA9, GATL5, GATL7, GAUT1, GAUT4, GAUT9, GC5, GCL2, GCN2, GCT, GDU2, GDU3, GEM, GER1, GER2, GER3, GGH1, GGP3, GGPS4, GGT4, GH3.1, GH9B12,
GH9B17, GH9B18, GH9B6, GH9B8, GH9C2, GIK, GIL1, GILP, GL2, GL22, GLCAK, GlcNAc1pUT2, GLDH, GLIP4, GLIP5, GLIP7, GLK2, GLP10, GLP4, GLR3.5, GLU2, GLY2, GMII, GNA1, GolS10,
GolS2, GONST2, GPAT3, GPAT4, GPAT5, GPAT6, GPRI1, GPT2, GPX4, GPX7, GRF1, GRF7, GRI, GRP14, GRP16, GRP17, GRP18, GRP2, GRP20, GRP23, GRP2B, GRP5, GRP7, GRP9, GRV2,
GRX480, GRXS13, GSL1, GSO2, GSTF2, GSTU19, GSTU20, GT18, GTC2, GTE4, GTE7, GTE8, GTG1, GTR2, GulLO5, GulLO6, GUN4, GYRB2, H2AXA, HA1, HA2, HAE, HAF01, HAG2, HAI2,
HAI3, HAM1, HAM2, HAM4, HAT1, HAT22, HAT3.1, HB22, HB24, HB26, HB27, HB30, HB31, HB33, HBP5, HCA2, HCF107, HCF109, HCF243, HD1, HDA08, HDA18, HDA6, HDG4, HDG9,
HEMB1, HEN2, HERK1, HEXO3, HGL1, HIP1, HIPP21, HIPP22, HIPP25, HIR2, HIS1-3, HISN5B, HK5, HKL3, HMA4, HMA5, HMGA, HMGB3, HOS15, HOS3-1, HR1, HSBP, HSF4, HSI2, HSK,
HSL1, HSL2, HSP1, HSP18.2, HSP60, HSP81-2, HTA12, HTH, HUA1, HVA22E, HVA22K, HXK3, HYP1, IAA1, IAA13, IAA14, IAA20, IAA30, IAMT1, IBM1, IBS1, ICK5, ICL, ICME-LIKE1, IDD1,
IDD14, IDD2, IDD5, IDH-III, IDL4, IKU2, ILA, ILL2, ILL3, ILL6, ILP1, IMD2, IMPA-6, IMPL1, INDH, INT2, IP5PI, IP5PII, IPT1, IPT3, IPT5, IPT8, IPT9, iqd21, IQD22,
IQD23, IQD25, IQD26, IQD27, Iqd4, IRE, IREG1, IRT1, IRT3, IRX12, IRX15-L, ISA3, ITPK4, IWS1, J11, J3, JAL34, JAR1, JASON, JLO, JMJD5, JP630, KAO2, KAT1, KAT3,
KCO2, KCS1, KCS10, KCS12, KCS9, KEU, KIN10, KING1, KNAT3, KOB1, KP1, KT1, KUF1, LAC10, LAC11, LAC14, LAC16, LAC2, LAC3, LAC5, LACS8, LAG13, LARP1a, LARP1c, LARP6a,
LAS, LATE, LAX3, LAZ5, LBD11, LBD14, LBD15, LBD22, LBD25, LBD37, LBD38, LBD4, LBD41, LBD42, LCR25, LCR55, LCR66, LCR80, LFR, LGT8, LGT9, LHB1B1, LHCA4, LHCB3, LHCB4.1,
LHCB4.3, LHCB6, LHT7, LIG6, LIL3:1, LINC4, LIP1, LOB, LOG1, LOG2, LOG8, LOH1, LON3, LOV1, LPP4, LPPgamma, LpxA, LpxB, LRP1, LRR XI-23, LRX1, LRX2, LRX3, LSF2, LSH3,
LSH7, LSM3B, LSMT-L, LSP1, LSU3, LTI78, LTPG2, LYK4, LYK5, LYM3, LysoPL2, MAC3B, MAKR1, maMYB, MAN1, MAN7, MAP18, MAP70-2, MAP70-4, MAPKKK14, MAPKKK15, MAPKKK16, MAPKKK17, MAPKKK18, MAPKKK21,
MAPKKK5, MAPKKK7, MBD11, MBD4, MBD5, MBD7, MBF1C, MBP1, MBP2, MC1, MC4, MC5, MC7, MC9, MCM3, MCM5, MCT1, MDAR6, MDP40, MEA, MEE14, MEE22, MEE26, MEE31, MEE50,
MEE60, MEE62, MES13, MES5, MET1, Mfl1, MGDC, MGE1, MGP3, MGT4, MGT9, MIM, MIND, MIPS1, MIR166a, MIR166g, MIR172d, MIR2111a, MIR390a, MIR398c, MIZ1, MKK5, MKK7, MKK9, MLO2,
mMDH1, MMP, MMT, MOB1-like, MOL1, MOP10, MORF6, MOS14, MOT1, MPK18, MPS1, MRD1, MRH1, MRH2, MRL7, mSFC1, MSH2, MSH3, MSH6, MSL4, MSL5, MSL6, MSP2, MSR2, MSRA5,
MSRB5, MSRB7, MT2B, MTA, MTO1, MUG6, MURE, MUS81, MVP1, MYB1, MYB10, MYB107, MYB109, MYB116, MYB33, MYB47, MYB55, MYB70, MYB77, MYB86, MYB93, MYB97, MYBR1, MYC2, MYC3,
MYC4, NAC014, NAC025, NAC032, NAC046, NAC085, NAC089, NAC2, NADP-ME1, NADP-ME2, NAKR2, NAP1;1, NAP57, NAP7, NARA5, NAT12, NAT8, NCED2, NCED3, NCED4, NCED5, NCED9, NCRK, NDF5, NdhS,
NDL1, NDPK2, NEDD1, NET2B, NET3A, NF-YA10, NF-YC1, NF-YC10, NF-YC13, NF-YC3, NF-YC7, NF-YC8, NFD1, NFD5, NFXL2, NGA3, NHL12, NHL25, NHX1, NHX2, NHX8, NIA1, NIA2, NIC1, NIMIN-2,
NIMIN1, NINJA, NIP4;2, NIP5;1, NIP6;1, NIP7;1, NLA, NOV, NOXY38, NP2, NPC3, NPC4, NPC5, NPC6, NPH3, NPH4, NPSN12, NPU, NPY3, NRPA1, NRPA2, NRPB2, NRPD1B, NRPD2A, NRPD2B,
NRT2.5, NRT2.6, NRT2.7, NS1, NST-K1, NTL8, NTMC2T5.2, NTRC, NTT, NUDT17, NUDT20, NUDT21, NUDT9, NUDX26, OBP4, OCT1, OFP1, OFP10, OFP12, OFP14, OFP6, OHP2, OPS, OPT6, OPT7,
OPT9, ORA47, ORP1B, ORP2A, OSB1, OST1, OTP86, OZF1, P1R1, P5CS1, PA200, PAA1, PAB8, PABN1, PAD3, PAKRP1, PAL1, PAL2, PAL3, PAL4, PAM68, PAO3, PAP1, PAP13, PAP2,
PAP29, PAPS3, PATL1, PATL2, PBP1, PBRP, PCB2, PCME, PD1, PDC2, PDCB4, PDE149, PDE318, PDE331, PDE340, PDF2, PDIL1-3, PDIL1-4, PDIL1-5, PDIL1-6, PDK1, PDLP1, PDLP3, PDV1, pEARLI4,
PEL1, PELPK1, PELPK2, PEN1, PEPR1, PER64, PERK13, PERK14, PERK8, PERK9, PEX10, PEX11C, PEX13, PEX14, PEX6, PFA-DSP1, PFK5, PG1, PG2, PGDH, PGIP1, PGIP2, PGK1, PGP10, PGR3,
PHB, PHB6, PHI-1, PHOS34, PHOT1, PHR1, PHS1, PHT1;4, PHT1;6, PHT1;9, PHT4;2, PHT4;3, PHYA, PHYB, PHYLLO, PI, PI-4KBETA2, PI4K GAMMA 1, PID, PIF4, PIN1, PIN3, PIN6, PIP5K2, PIP5K3,
PIRL3, PIRL8, PIRL9, PK1, PLA-I{beta]2, PLA-I{gamma}1, PLAT1, PLDDELTA, PLDP2, PLIM2a, PLL1, PLL2, PLL3, PLP3b, PLP5, PLP8, PLPB, PLT2, PME2, PME3, PME38, PME5, PMEPCRF, PMI1, PMI15,
PMR5, PMS1, PMSR1, PnsB1, PnsB2, PnsL3, PnsL4, PNT1, POL, PP2-A12, PP2A-2, PP2A-3, PP2AA3, PP5.2, PPa3, PPAN, PPC1, PPC2, PPC3, PPCK1, PPCK2, PPD1, PPK1, PPOX, PPR2,
PPR596, PR5, PRA1.A3, PRA1.B2, PRA1.B4, PRA1.H, PRAF1, PREP1, PREP2, PRF3, PRK, PRK5, PRMT10, PRP1, PRP4, PRP40C, PRS3, PRX52, PRXR1, PSAD-1, PSAE-2, PSAF, PSAT, PSAT1, PSB27,
PSB29, PSBO1, PSBR, PSBX, PSD1, PSRP3/2, PSY1R, PTAC17, PTAC2, PTAC3, PTAC9, PTP1, PUB13, PUB22, PUB24, PUB25, PUB26, PUB39, PUB54, PUB8, PUB9, PUM11, PUM15, PUM21, PUM7,
PUM8, PUP1, PUP5, PUR ALPHA-1, PUX5, PWD, PYL13, PYL5, QKY, QSOX1, QUA1, QWRF6, QWRF8, RAB18, RABA1d, RABA4B, RABC2b, RABH1d, RAD23C, RAD23D, RAD5, RAD50, RALF23, RALFL22, RALFL25,
RALFL27, RALFL33, RALFL6, RAN1, RAP, RAP2.12, RAP2.4, RAP74, RAPTOR1, RAPTOR2, RARE1, RAS1, RAT5, RAV1, RAX2, RBCS1A, RBK2, RBOH F, RBOHD, RBP45B, RBP47C, RBP47C', RBX1, RCD1, RCN1,
RD2, RD21B, RD26, RDR2, RDUF1, RDUF2, RECA1, RECQI1, REN1, REV3, RFC1, RFI2, RFO1, RGA1, RGD3, RGL1, RGL2, RGLG1, RH8, RHA3B, RHD2, RHD4, RHS12, RHS14, RHS16,
RIBA3, RIC1, RIN3, RING1, RIP1, RIP3, RK1, RKD2, RL6, RLK, RLK4, RLK902, RLP13, RLP18, RLP29, RLP31, RLP33, RLP36, RLP39, RLP44, RLP52, RLP57, RLT2, RMI1, ROPGEF7,
ROPGEF9, ROXY1, ROXY2, RP1, RPA2, RPH1, RPK2, RPL, RPL18AA, RPL21C, RPL24A, RPL4, RPP5, RPS17, RPS6, RPS9, RR10, RRA2, RS2Z32, RSH2, RSH3, RSH4, RSR4, RSZ22a, RTE1,
RUG3, RUP1, RUP2, RUS1, RVE1, S6K2, SAB, SAC3B, SAC8, SADHU10-1, Sadhu4-2, SAG20, SAG29, SAMC1, SAMTL, SAP, SAP5, SAUR21, SBE2.2, SBP1, SBT3.12, SBT4.13, SBTI1.1, SCC3, SCL21,
SCL28, SCL30A, SCL8, SCO1, scpl20, scpl25, SCPL34, scpl37, scpl42, scpl50, SCR, SCRL13, SCRL23, SDG14, SDG2, SDG21, SDH2-3, SDP1-LIKE, SDR2, SEC15B, SEC1A, SECE1, SERAT1;1, SERAT3;2, SETH6,
SFP2, SFR2, SGP1, SGR4, SGR5, SGR9, SGT, SHA, SHL1, SHM3, SHS1, SHV2, SHW1, SIB1, SIGC, SIP1, SIP1A, SIRANBP, SK20, SK32, SKL2, sks11, sks5, SKS6, SKU5,
SLAH3, SLD2, SLO1, SLP2, SMP1, SNAP30, SNF7.1, SNL1, SNRK2.4, SNX2b, SNZ, SOBIR1, SOM, SON1, SOS5, SP1L4, SPCH, SPL7, SPS1, SPS2, SPT, SPX2, SR1, SR34a, SRC2,
SRF7, SRF8, SRS2, SS1, SS3, SSP5, STE1, STI, STN8, STOMAGEN, STP12, STP4, STP6, STS, STY1, STY2, SUA, SUB, SUC1, SUE4, SUS2, SUVH1, SUVH2, SUVH4, SUVH9,
SUVR4, SVR3, SWA1, SWEET7, SWEETIE, SWI3B, SWN, SYCO ARATH, SYN3, SYP31, SYP52, TAAC, TAF8, TBL10, TBL12, TBL18, TBL2, TBL35, TBL36, TBL45, TCP11, TCP2, TCP24, TCP4, TDT,
TEL2, TERT, TES, TET10, TET12, TEX1, TGG1, TGG3, TH1, TH8, TIC, TIC21, TIF3H1, TIFY7, TIFY8, TIP1, TIP3;1, TIR1, TK1b, TLP-3, TLP10, TLP3, TLP4, TLP7, TLP8,
TLP9, TMK1, TMN6, tny, TOC1, TOC64-V, TOE3, TOM22-V, TOP1ALPHA, TOPP9, TPL, TPLATE, TPPG, TPPJ, TPR12, TPR14, TPS1, TPS12, TPX2, TRB1, TRFL3, TRFL5, TRM14, TRM15, TRM20,
TRM28, TRM3, TRM4, TRM7, TRN2, TRP1, TRX z, TSL, TT10, TT4, TT8, TTA2, TTG2, TTL1, TTL3, TTL4, TTN8, TTN9, TUB1, TUB7, TUB8, TUB9, TYRDC, U11/U12-31K, U2AF35B,
UAP56a, UBC20, UBC27, UBC4, UBP16, UBP7, UBQ1, UBQ5, UBQ6, UBQ7, UCC1, UCC2, UCH3, UCN, UCNL, UCP5, UGT71B5, UGT71C3, UGT71C4, UGT72B3, UGT72E3, UGT73B1, UGT73B3, UGT75B1, UGT78D1,
UGT78D2, UGT84B1, UGT85A3, UGT85A5, ULI3, UMAMIT1, UMAMIT17, UMAMIT2, UMAMIT22, UMAMIT25, UMAMIT29, UMAMIT8, UNE1, UNE11, UNE12, UNE16, UNE17, UP6, UPP, UPS5, UTR2, UTR5, UVH1, UVH3, UVH6,
UVR3, VAM3, VAMP711, VAMP723, VAR3, VEP1, VHA-C3, VLN4, VP2, VPS60.1, VPS9A, VPS9B, VTE1, WAG1, WAG2, WAT1, WAVH1, WES1, WHY1, WIH3, WIP3, WLIM2a, WOX11, WRKY14, WRKY15,
WRKY17, WRKY18, WRKY2, WRKY29, WRKY35, WRKY6, WRKY61, WRKY62, WRKY65, WRKY66, XBAT31, XI-I, XID, XIK, XLG1, XLG2, XPO1A, XPO1B, XRCC3, XT1, XT2, XTH12, XTH21, XYL4, YAO,
YCF37, YLMG1-1, YUC1, YUC10, YUC11, YUC2, YUC8, YY1, ZAC, ZAT7, ZFHD1, ZFP6, ZIP3, ZIP5, ZIP9, ZPR1, ZPR4, ZTL
